# symbiont-mediated evasion of host innate immune response

Organism: Candida albicans SC5314
Source: Gene Ontology annotations
Aspect: biological process
Evidence codes: IMP mutant phenotype

A process by which a symbiont avoids recognition by host's innate immune response by altering, concealing or destroying a conserved symbiont molecule recognized by the host. The host is defined as the larger of the organisms involved in a symbiotic interaction.

Genes annotated directly (1):
- NMD5 (Nmd5p): acts upstream of or within, IMP PMID:40172223

Identifier: GO:0141043
Synonyms: evasion of host innate immune response
Parent terms: is a symbiont-mediated evasion of host immune response
